# C5P (HMDB00095)

Organism: Homo sapiens
Source: Enrichr library HMDB Metabolites
Set type: enzymes and proteins linked to a metabolite
Resource: http://www.hmdb.ca/downloads

Genes (28):
- CANT1 (calcium activated nucleotidase 1)
- CDIPT (CDP-diacylglycerol--inositol 3-phosphatidyltransferase)
- CHPT1 (choline phosphotransferase 1)
- CMAS (cytidine monophosphate N-acetylneuraminic acid synthetase)
- ENTPD1 (ectonucleoside triphosphate diphosphohydrolase 1)
- ENTPD3 (ectonucleoside triphosphate diphosphohydrolase 3)
- ENTPD8 (ectonucleoside triphosphate diphosphohydrolase 8)
- LOC129607
- NT5C (5', 3'-nucleotidase, cytosolic)
- NT5C1A (5'-nucleotidase, cytosolic IA)
- NT5C1B (5'-nucleotidase, cytosolic IB)
- NT5C2 (5'-nucleotidase, cytosolic II)
- NT5C3A (5'-nucleotidase, cytosolic IIIA)
- NT5M (5',3'-nucleotidase, mitochondrial)
- RP11-163G10.1
- SGMS1 (sphingomyelin synthase 1)
- SGMS2 (sphingomyelin synthase 2)
- ST3GAL1 (ST3 beta-galactoside alpha-2,3-sialyltransferase 1)
- ST3GAL3 (ST3 beta-galactoside alpha-2,3-sialyltransferase 3)
- ST3GAL4 (ST3 beta-galactoside alpha-2,3-sialyltransferase 4)
- ST3GAL5 (ST3 beta-galactoside alpha-2,3-sialyltransferase 5)
- ST3GAL6 (ST3 beta-galactoside alpha-2,3-sialyltransferase 6)
- ST6GAL1 (ST6 beta-galactoside alpha-2,6-sialyltransferase 1)
- ST6GALNAC4 (ST6 N-acetylgalactosaminide alpha-2,6-sialyltransferase 4)
- ST8SIA1 (ST8 alpha-N-acetyl-neuraminide alpha-2,8-sialyltransferase 1)
- UCK1 (uridine-cytidine kinase 1)
- UCK2 (uridine-cytidine kinase 2)
- UCKL1 (uridine-cytidine kinase 1 like 1)
